cysteine-type endopeptidase activator activity involved in apoptotic process
Drosophila melanogaster, Gene Ontology annotations

Binds to and increases the rate of proteolysis catalyzed by a cysteine-type endopeptidase involved in the apoptotic process.

Identifier: GO:0008656
Parent terms: is a peptidase activator activity involved in apoptotic process; is a cysteine-type endopeptidase regulator activity involved in apoptotic process
Aspect: molecular function
Evidence codes: IDA direct assay; IMP mutant phenotype

Genes annotated directly (4):
- Cyt-c-d (Cytochrome c distal): enables, IMP PMID:12737804; IMP PMID:16362035
- Dredd (Death related ced-3/Nedd2-like caspase): enables, IMP PMID:9740659
- ntc (nutcracker): enables, IMP PMID:20392747
- ScsbetaA (Succinyl-coenzyme A synthetase beta subunit, ADP-forming): enables, IDA PMID:27052834
